Structure: middle cervical ganglion
Species: Mus musculus
Database: Alliance of Genome Resources curated wild-type expression
Identifier: EMAPA:18440
Parent terms: is a cervical ganglion
Aspect: anatomical structure

Genes expressed here (1):
- Eif2b1 (eukaryotic translation initiation factor 2B, subunit alpha): (TS23, RNA in situ) PMID:21267068
